# Adrenaline and noradrenaline biosynthesis

Organism: Homo sapiens
Source: PANTHER Pathway, Enrichment Map gene sets

Genes (10):
SLC18A2, SLC6A2, SLC6A19, SLC6A16, SLC6A15, SLC18A1, SLC6A3, SLC6A17, SLC6A18, SLC6A20

Identifier: P00001
